# cadherin binding

Organism: Canis lupus familiaris
Source: Gene Ontology annotations
Aspect: molecular function
Evidence codes: IBA biological aspect of ancestor; IEA electronic annotation

Binding to cadherin, a type I membrane protein involved in cell adhesion.

Genes annotated directly (1):
- CTNNB1 (catenin beta 1): enables, IEA; IBA

Genes annotated directly: enables, IBA; IEA (22):
- CDH1 (cadherin 1)
- CDH10 (cadherin 10)
- CDH11 (cadherin 11)
- CDH12 (cadherin 12)
- CDH13 (cadherin 13)
- CDH18 (cadherin 18)
- CDH19 (cadherin 19)
- CDH2 (cadherin 2)
- CDH20 (cadherin 20)
- CDH22 (cadherin 22)
- CDH23 (cadherin related 23)
- CDH24 (cadherin 24)
- CDH26 (cadherin 26)
- CDH4 (cadherin 4)
- CDH5 (cadherin 5)
- CDH7 (cadherin 7)
- CDH8 (cadherin 8)
- CDH9 (cadherin 9)
- CDHR1 (cadherin related family member 1)
- LOC489647 (cadherin-1-like)
- PTPRB (protein tyrosine phosphatase receptor type B)
- PTPRO (protein tyrosine phosphatase receptor type O)

Genes annotated directly: enables, IEA (38):
- ABI1 (abl interactor 1)
- CDH16 (cadherin 16)
- CDH6 (cadherin 6)
- MACF1 (microtubule actin crosslinking factor 1)
- FAT3 (FAT atypical cadherin 3)
- PSEN1 (presenilin 1)
- FAT4 (FAT atypical cadherin 4)
- EHD3 (EH domain containing 3)
- CTNNAL1 (catenin alpha like 1)
- ARGLU1 (arginine and glutamate rich 1)
- EHD1 (EH domain containing 1)
- PTPRJ (protein tyrosine phosphatase receptor type J)
- UBFD1 (ubiquitin family domain containing 1)
- EVPL (envoplakin)
- EHD4 (EH domain containing 4)
- NDRG1 (N-myc downstream regulated 1)
- CTNNA3 (catenin alpha 3)
- MMP24 (matrix metallopeptidase 24)
- TBC1D2 (TBC1 domain family member 2)
- ACVR1 (activin A receptor type 1)
- PPL (periplakin)
- P2RX4 (purinergic receptor P2X 4)
- CDH15 (cadherin 15)
- PTPRH (protein tyrosine phosphatase receptor type H)
- JUP (junction plakoglobin)
- OLFM4 (olfactomedin 4)
- CDHR5 (cadherin related family member 5)
- CTNNA1 (catenin alpha 1)
- A0A8I3PG92
- CTNNA2 (catenin alpha 2)
- EHD2 (EH domain containing 2)
- EPS15 (epidermal growth factor receptor pathway substrate 15)
- CDH17 (cadherin 17)
- EPS15L1 (epidermal growth factor receptor pathway substrate 15 like 1)
- BMPR2 (bone morphogenetic protein receptor type 2)
- TRPC4 (transient receptor potential cation channel subfamily C member 4)
- CDH3 (cadherin 3)
- PLEC (plectin)

Genes annotated directly: enables, IBA (6):
- PKP1 (plakophilin 1)
- PKP2 (plakophilin 2)
- DCHS2 (dachsous cadherin-related 2)
- PKP4 (plakophilin 4)
- MRPL17 (mitochondrial ribosomal protein L17)
- PKP3 (plakophilin 3)

Further genes annotated to more specific terms (1):
- EPCAM (epithelial cell adhesion molecule)

Identifier: GO:0045296
Parent terms: is a cell adhesion molecule binding
Child terms with annotated genes: cadherin binding involved in cell-cell adhesion (1)
